negative regulation of oxidative phosphorylation
Xenopus tropicalis, Gene Ontology annotations

Any process that decreases the frequency, rate or extent of the chemical reactions and pathways resulting in the phosphorylation of ADP to ATP that accompanies the oxidation of a metabolite through the operation of the respiratory chain. Oxidation of compounds establishes a proton gradient across the membrane, providing the energy for ATP synthesis.

Identifier: GO:0090324
Parent terms: is a regulation of oxidative phosphorylation; is a negative regulation of cellular respiration
Regulates: negatively regulates oxidative phosphorylation
Aspect: biological process
Evidence codes: IEA electronic annotation

Genes annotated directly (1):
- etfrf1 (electron transfer flavoprotein regulatory factor 1): acts upstream of or within, IEA
